# response to toxic substance

Organism: Candida albicans SC5314
Source: Gene Ontology annotations
Aspect: biological process
Evidence codes: IBA biological aspect of ancestor; IMP mutant phenotype

Any process that results in a change in state or activity of a cell or an organism (in terms of movement, secretion, enzyme production, gene expression, etc.) as a result of a toxic stimulus.

Genes annotated directly (6):
- LAP3 (bleomycin hydrolase): involved in, IBA
- HOG1 (mitogen-activated protein kinase): acts upstream of or within, IMP PMID:29774204
- SSA2 (Hsp70 family chaperone): acts upstream of or within, IMP PMID:16377704; IMP PMID:17999963
- TRK1 (Trk1p): acts upstream of or within, IMP PMID:16377704
- HSP70 (Hsp70 family chaperone): acts upstream of or within, IMP PMID:16377704
- YHB1 (Yhb1p): acts upstream of or within, IMP PMID:15189992

Further genes annotated to more specific terms (66):
CAALFM_C403700WA FDH3 YCF1 FLU1 CAALFM_CR09390CA CAALFM_C703590CA CAALFM_C601870CA CAALFM_CR10640WA SOD5 CAALFM_C202570WA FCY2 CDR11 CDR3 CAALFM_CR09830WA CAALFM_CR01340WA KRE9 CCS1 GPX31 CDR1 QDR2 SOD6 PRX1 CAT1 SOD3 MLT1
MDR1 TPO3 CAALFM_C502690WA CAALFM_C303070WA CAALFM_CR04620CA CAALFM_C601520WA SGE1 CAALFM_C406140CA TPO4 TSA1 HOL2 TPO2 GLX3 CNT SOD1 SOD4 CDR2 ZRC1 GSH2 HOL4 CAALFM_C700270WA TSA1B CDR4 TRR1 CAALFM_C100830WA
QDR3 CAALFM_C503940CA FCY21 CAALFM_C110710CA NAG3 QDR1 CAALFM_C200540WA CAALFM_C101750WA CAALFM_C303440CA CAALFM_C110200CA CAALFM_C109220WA TTR1 CAALFM_C601400WA CAALFM_C109210CA CAALFM_C201920CA NAG4

Identifier: GO:0009636
Parent terms: is a response to chemical
Child terms with annotated genes: cellular response to toxic substance (23); detoxification (66)
